Set: PITUITARY DWARFISM I
Species: Homo sapiens
Database: Enrichr library DisGeNET
Set type: genes associated with a disease
Resource: https://www.disgenet.org

Genes (19):
- CDK5RAP2 (CDK5 regulatory subunit associated protein 2)
- CPAP (centrosome assembly and centriole elongation protein)
- RNPC3 (RNA binding region (RNP1, RRM) containing 3)
- CRIPT (CXXC repeat containing interactor of PDZ3 domain)
- RTTN (rotatin)
- NSMCE2 (NSE2 SUMO ligase component of SMC5/6 complex)
- DNA2 (DNA replication helicase/nuclease 2)
- PCNT (pericentrin)
- POC1A (POC1 centriolar protein A)
- LARP7 (La ribonucleoprotein 7, transcriptional regulator)
- ORC1 (origin recognition complex subunit 1)
- TRAIP (TRAF interacting protein)
- GMNN (geminin DNA replication inhibitor)
- BRCA2 (BRCA2 DNA repair associated)
- GH1 (growth hormone 1)
- XRCC4 (X-ray repair cross complementing 4)
- PLK4 (polo like kinase 4)
- GHRH (growth hormone releasing hormone)
- CNTLN (centlein)
